MLX (MAX dimerization protein MLX)
Homo sapiens, ChEA3 tissue library, lymphatic

Content: genes co-expressed with the factor in samples of this tissue

Co-expressed genes (300):
COMMD5, JAGN1, TOR1A, CDK2AP2, NDUFS8, CYB561D2, PSMA1, PSME2, CISD2, ATP8B4, FCER1G, ORMDL2, WDR83OS, RABIF, NDUFAF3, RNASEK, TTC31, ID2, MTHFS, ACOT4, PSMB1, CKLF, BACC1, EMC6, CMC2,
MAD2L1BP, POLR2G, PPCDC, RPA2, PSME2P2, IDH3G, RNF4, RAC2, ISCA2, ACTG1P11, ACTG1P2, GGT1, EDC3, CASP9, NCR3, PEX11B, NPRL2, RPUSD3, DAZAP2, RAE1, EEF1B2P4, USB1, FAM32A, CD58, CHMP1A,
ACAA2, ELOVL6, OSM, ISOC1, PIGS, RP4-742C19.12, MYL12A, CHP1, NCR1, DCAF11, CD40LG, PPIAP21, MRPL13, RBPJ, ZDHHC12, CD300C, VCF1, TXK, SLC35A4, EBP, SDF2, CSF2, PSMB6, ACTBP14, RAP1B,
PSMC5, COPS3, IL2RG, SLC25A35, SPCS2P4, CISH, CLIC1, FIBP, NUDT16L1, METTL23, SELPLG, SH3BGRL3, ALG3, TPMT, PTPN7, MYCBP, GPR108, NRM, POP7, IL18R1, PRDX3, DPM2, SMAP1, RHEBL1, UCP2,
NOD2, LPXN, SQOR, ITGAM, RPP25L, EMC3, ATP5F1B, OSTF1, ECE2, IL32, PSMA5, NUDT5, RNF207, TNF, SLC35D1, CFL1, SMIM12, SNAPC2, ABT1, ERP44, TEX30, AAR2, ACOT8, LYPLA2, CHCHD2,
SLC25A20, PCIF1, KRT81, CSNK2B, LINGO4, UBB, RGS6, FBXO6, KLRC1, RPA1, SLC35F6, FSD1, EMC7, GOT2P2, ANAPC11, MAPKAPK3, SIGLEC7, YWHAZ, GOT2P3, RP11-452D12.1, CARD19, RP1-145M24.1, PSMD8, TNFRSF18, TECRP1,
KRT86, MAIP1, RAB8A, RORC, SH2D1B, BCKDK, FASLG, RP11-64K7.1, PIGM, TNFSF10, CTC-512J14.7, GHITM, GPR68, PSMD11, RP11-615J4.4, NDUFB3, CNOT9, ATP5F1EP2, APEH, SLC61A1, EIPR1, TMIGD2, UQCR11, GYG1, NELFE,
PPP1CA, CATSPER1, WDR18, FES, HOPX, PSMA3, FAM217B, GALE, CA2, GLRX, GMNN, RP11-196I18.3, PECR, GNG5, PDE6D, RP11-217O12.1, ERG28, MRPL9, COA3, TMEM216, CUTA, ATG13, BAK1, POP4, CDK5,
PIM2, REEP5, C14orf119, LIF, AC254944.1, MYD88, ELP5, TMEM234, COMMD8, UQCC6, IL12RB1, NHERF1, TUBG1, RP11-12M9.4, LPCAT3, PYURF, STK17B, MRPS11, TPI1, SRP19, CLDND1, PSMB10, WDR54, AC068533.7, PSPHP1,
RP11-154D3.1, SMIM29, LCMT1, TMEM208, NCR2, CKLF-CMTM1, PSMD10, DCTPP1, ACP6, IL4I1, SUOX, PIGC, SNRPEP2, APOO, ARL3, UBAC2, JPT1, CMAS, TIPIN, BMS1P16, MRPS7, UQCC4, POTEKP, MAP3K8, TMEM177,
RPS6P25, CCND2, RP11-420H19.3, TMED4, DIABLO, ACTBP7, VPS37A, MARS2, CMTM6, STMP1, SF3A3P2, RP11-298A10.2, HDDC3, ARSA, MRM1, TAGLN2, IL26, CASTOR1, YIF1B, ACTG1P21, BLVRA, POGLUT2, DPAGT1, LMAN2L, ACTBP1,
HINT1, PDE6G, NSUN5, SLC25A11, TIMM23, MPG, HSPE1-MOB4, SELENOT, ZNF584, LTA, B9D2, IFI35, RP11-599B13.6, KIFAP3, ETHE1, EMC4, ATP5F1BP1, APTX, PRAM1, SLC25A40, TSPAN31, PSMC3, DCTN3, CDPF1, SMPD4
